# U5 snRNP

Organism: Rattus norvegicus
Source: Gene Ontology annotations
Aspect: cellular component
Evidence codes: IBA biological aspect of ancestor; IEA electronic annotation; ISO sequence orthology; ISS sequence or structural similarity

A ribonucleoprotein complex that contains small nuclear RNA U5, a heptameric ring of Sm proteins, as well as several proteins that are unique to the U5 snRNP, most of which remain associated with the U5 snRNA both while the U5 snRNP is free or assembled into a series of spliceosomal complexes.

Genes annotated directly (8):
- Snrnp200 (small nuclear ribonucleoprotein U5 subunit 200): part of, IEA; ISO
- Prpf6 (pre-mRNA processing factor 6): part of, ISO
- Cd2bp2 (Cd2 (cytoplasmic tail) binding protein 2): part of, IEA; IBA; ISO
- Txnl4b (thioredoxin-like 4B): part of, IBA; IEA
- Ddx23 (DEAD-box helicase 23): part of, IEA; ISO
- ENSRNOG00000063412: part of, IBA; IEA
- LOC120098617 (small nuclear ribonucleoprotein E-like): part of, IBA; IEA
- Tssc4 (tumor suppressing subtransferable candidate 4): is active in, ISS; ISO | part of, IBA

Genes annotated directly: part of, IBA (9):
- Snrpgl1 (small nuclear ribonucleoprotein polypeptide G like 1)
- Snrpn (small nuclear ribonucleoprotein polypeptide N)
- Snrpg (small nuclear ribonucleoprotein polypeptide G)
- Prpf8 (pre-mRNA processing factor 8)
- Snrpd2 (small nuclear ribonucleoprotein D2 polypeptide)
- Snrpd3l1 (small nuclear ribonucleoprotein D3 polypeptide like 1)
- Prpf18 (pre-mRNA processing factor 18)
- Snrpb (small nuclear ribonucleoprotein polypeptides B and B1)
- LOC120100604 (small nuclear ribonucleoprotein G-like)

Genes annotated directly: part of, IEA (13):
Rnu5e5, Rnu5f1l1, Snrpepl2, LOC120096440, LOC120103377, Linc00176, LOC120094045, LOC120096441, Snrnp40, LOC120103378, Rnu5a1, Snrpe, Rnu5b1

Identifier: GO:0005682
Synonyms: snRNP U5
Parent terms: is a spliceosomal snRNP complex
